Acute St Segment Elevation Myocardial Infarction (Disorder)
Homo sapiens, Harmonizome dataset DisGeNET Gene-Disease Associations

Link: https://www.disgenet.org/browser/0/1/0/C1303258
Set type: disease
Association: gene-disease associations curated from genetic association studies
Measurement: genetic association by data aggregation from genome-wide association and other genetic association studies

Genes (17):
- SFRP5 (secreted frizzled related protein 5)
- EPO (erythropoietin)
- ESM1 (endothelial cell specific molecule 1)
- PLAT (plasminogen activator, tissue type)
- ALB (albumin)
- CHI3L1 (chitinase 3 like 1)
- MMP9 (matrix metallopeptidase 9)
- AGT (angiotensinogen)
- IFNL1 (interferon lambda 1)
- CRP (C-reactive protein)
- MME (membrane metalloendopeptidase)
- CCL2 (C-C motif chemokine ligand 2)
- CTSS (cathepsin S)
- NPPB (natriuretic peptide B)
- SERPINA5 (serpin family A member 5)
- PTX3 (pentraxin 3)
- REN (renin)
